Disease: primary ciliary dyskinesia
Species: Xenopus tropicalis
Database: Alliance of Genome Resources disease annotations
Description: A ciliopathy that is characterized by impaired function of the cilia lining the respiratory tract (lower and upper, sinuses, Eustachian tube, middle ear) and fallopian tube.
Identifier: DOID:9562
Synonyms: immotile ciliary syndrome
Parent terms: is a Ciliary Motility Disorders
Child terms with annotated genes: Kartagener syndrome (15); primary ciliary dyskinesia 46 (1); primary ciliary dyskinesia 47 and lissencephaly (1); primary ciliary dyskinesia 48 (1); primary ciliary dyskinesia 49 (1); primary ciliary dyskinesia 50 (1); primary ciliary dyskinesia 51 (1); primary ciliary dyskinesia 52 (1); primary ciliary dyskinesia 53 (1); primary ciliary dyskinesia 54 (1); primary ciliary dyskinesia 37 (1); primary ciliary dyskinesia 1 (1); Stromme syndrome (1); primary ciliary dyskinesia 21 (1); primary ciliary dyskinesia 22 (1); primary ciliary dyskinesia 14 (1); primary ciliary dyskinesia 3 (1); primary ciliary dyskinesia 29 (1); primary ciliary dyskinesia 12 (1); primary ciliary dyskinesia 11 (1); primary ciliary dyskinesia 32 (1); primary ciliary dyskinesia 18 (1); primary ciliary dyskinesia 7 (1); primary ciliary dyskinesia 6 (1); primary ciliary dyskinesia 28 (1); primary ciliary dyskinesia 19 (1); primary ciliary dyskinesia 23 (1); primary ciliary dyskinesia 34 (1); primary ciliary dyskinesia 27 (1); primary ciliary dyskinesia 10 (1); primary ciliary dyskinesia 16 (1); primary ciliary dyskinesia 25 (1); primary ciliary dyskinesia 5 (1); primary ciliary dyskinesia 13 (1); primary ciliary dyskinesia 33 (1); primary ciliary dyskinesia 35 (1); primary ciliary dyskinesia 17 (1); primary ciliary dyskinesia 9 (1); primary ciliary dyskinesia 15 (3); primary ciliary dyskinesia 30 (1); primary ciliary dyskinesia 20 (1); primary ciliary dyskinesia 2 (1); primary ciliary dyskinesia 26 (1); primary ciliary dyskinesia 24 (1); primary ciliary dyskinesia 36 (1); primary ciliary dyskinesia 44 (1); primary ciliary dyskinesia 38 (1); primary ciliary dyskinesia 40 (1); primary ciliary dyskinesia 39 (1); primary ciliary dyskinesia 42 (1); primary ciliary dyskinesia 43 (1); primary ciliary dyskinesia 45 (1); primary ciliary dyskinesia 41 (1)
Evidence codes: IEA electronic annotation

Associated genes (20):
- zmynd10 (zinc finger MYND-type containing 10): implicated via orthology, IEA based on Zmynd10 (Dme)
- ttll1 (tubulin tyrosine ligase like 1): implicated via orthology, IEA based on Ttll1 (Mmu)
- dnaaf5 (dynein, axonemal, assembly factor 5): implicated via orthology, IEA based on Dnaaf5 (Dme)
- dpcd (deleted in a mouse model of primary ciliary dyskinesia): implicated via orthology, IEA based on Dpcd (Mmu)
- dnah5 (dynein axonemal heavy chain 5): implicated via orthology, IEA based on Dnah5 (Mmu)
- ccdc42.3 (coiled-coil domain-containing protein 40 gene 3): implicated via orthology, IEA based on ccdc40 (Dre)
- daw1 (dynein assembly factor with WDR repeat domains 1): implicated via orthology, IEA based on Daw1 (Mmu)
- dnaaf6 (dynein axonemal assembly factor 6): implicated via orthology, IEA based on dnaaf6 (Dre)
- ciroz (ciliated left-right organizer protein containing ZP-N domains): implicated via orthology, IEA based on Ciroz (Mmu)
- ap1b1 (adaptor related protein complex 1 subunit beta 1): implicated via orthology, IEA based on Ap1b1 (Mmu)
- ccdc42.2 (coiled-coil domain-containing protein 40 gene 2): implicated via orthology, IEA based on ccdc40 (Dre)
- spef2 (sperm flagellar 2): implicated via orthology, IEA based on Spef2 (Mmu)
- pcsk5 (proprotein convertase subtilisin/kexin type 5): implicated via orthology, IEA based on Pcsk5 (Mmu)
- nme5 (NME/NM23 family member 5): implicated via orthology, IEA based on nme5 (Dre)
- slit2 (slit guidance ligand 2): implicated via orthology, IEA based on Slit2 (Mmu)
- cby1 (chibby 1, beta catenin antagonist): implicated via orthology, IEA based on Cby1 (Mmu)
- tubb4a (tubulin beta 4A class IVa): implicated via orthology, IEA based on Tubb4b (Mmu)
- dnaaf19 (dynein axonemal assembly factor 19): implicated via orthology, IEA based on dnaaf19 (Dre)
- ccdc40 (coiled-coil domain 40 molecular ruler complex subunit): implicated via orthology, IEA based on ccdc40 (Dre)
- dnai2 (dynein axonemal intermediate chain 2): implicated via orthology, IEA based on Dnai2 (Mmu)

Further genes annotated to more specific terms (44):
- odad4 (outer dynein arm docking complex subunit 4)
- brwd1 (bromodomain and WD repeat domain containing 1)
- dnaaf4 (dynein axonemal assembly factor 4)
- mcidas (multiciliate differentiation and DNA synthesis associated cell cycle protein)
- dnaaf8 (dynein axonemal assembly factor 8)
- drc2 (dynein regulatory complex subunit 2)
- ttc12 (tetratricopeptide repeat domain 12)
- stk36 (serine/threonine kinase 36)
- cfap298 (cilia and flagella associated protein 298)
- dnaaf2 (dynein, axonemal, assembly factor 2)
- odad3 (outer dynein arm docking complex subunit 3)
- lrrc56 (leucine rich repeat containing 56)
- nek10 (NIMA-related kinase 10)
- dnah11 (dynein axonemal heavy chain 11)
- dnah1 (dynein axonemal heavy chain 1)
- dnal1 (dynein, axonemal, light chain 1)
- dnah7 (dynein, axonemal, heavy chain 7)
- rsph3 (radial spoke head 3)
- dnajb13 (DnaJ heat shock protein family (Hsp40) member B13)
- clxn (calaxin)
- cfap74 (cilia and flagella associated protein 74)
- dnah9 (dynein, axonemal, heavy chain 9)
- cenpf (centromere protein F)
- dnai1 (dynein, axonemal, intermediate chain 1)
- ccdc39 (coiled-coil domain 39 molecular ruler complex subunit)
- hydin (HYDIN, axonemal central pair apparatus protein)
- cfap54 (cilia and flagella associated protein 54)
- odad2 (outer dynein arm docking complex subunit 2)
- spag1 (sperm associated antigen 1)
- tp73 (tumor protein p73)
- dnaaf1 (dynein axonemal assembly factor 1)
- drc4 (dynein regulatory complex subunit 4)
- ccno (cyclin O)
- gas2l2 (growth arrest specific 2 like 2)
- dnaaf11 (dynein axonemal assembly factor 11)
- cfap300 (cilia and flagella associated protein 300)
- drc1 (dynein regulatory complex subunit 1)
- foxj1 (forkhead box J1)
- rsph6a (radial spoke head 6 homolog A)
- odad1 (outer dynein arm docking complex subunit 1)
- dnaaf3 (dynein, axonemal, assembly factor 3)
- mbl2 (mannose binding lectin 2)
- rsph9 (radial spoke head 9 homolog)
- rsph1 (radial spoke head component 1)
